WP2035 FSH signaling pathway
Homo sapiens, miEAA, miRWalk Pathways mature

microRNAs (95):
- hsa-miR-205-5p
- hsa-miR-196b-5p
- hsa-miR-302a-3p
- hsa-miR-19a-3p
- hsa-miR-106b-3p
- hsa-miR-143-3p
- hsa-miR-505-3p
- hsa-miR-24-2-5p
- hsa-miR-125a-5p
- hsa-miR-186-5p
- hsa-miR-16-5p
- hsa-miR-769-5p
- hsa-miR-155-5p
- hsa-miR-182-3p
- hsa-miR-15a-5p
- hsa-miR-99a-5p
- hsa-miR-196a-5p
- hsa-miR-365a-3p
- hsa-miR-302d-3p
- hsa-miR-22-3p
- hsa-miR-17-3p
- hsa-miR-877-5p
- hsa-miR-149-3p
- hsa-miR-326
- hsa-let-7f-5p
- hsa-miR-361-5p
- hsa-miR-192-5p
- hsa-miR-24-3p
- hsa-miR-18a-3p
- hsa-miR-210-3p
- hsa-miR-324-3p
- hsa-miR-103a-3p
- hsa-miR-96-5p
- hsa-miR-27a-3p
- hsa-miR-34a-5p
- hsa-miR-28-5p
- hsa-miR-99b-5p
- hsa-miR-100-5p
- hsa-miR-200b-3p
- hsa-miR-144-3p
- hsa-miR-744-5p
- hsa-miR-215-5p
- hsa-miR-92b-3p
- hsa-miR-26b-5p
- hsa-miR-181b-5p
- hsa-miR-375-3p
- hsa-miR-92a-3p
- hsa-let-7e-5p
- hsa-miR-153-3p
- hsa-miR-30a-5p
- hsa-let-7d-5p
- hsa-miR-423-3p
- hsa-miR-21-5p
- hsa-miR-200a-3p
- hsa-miR-320a-3p
- hsa-miR-199a-3p
- hsa-miR-652-3p
- hsa-miR-9-5p
- hsa-miR-421
- hsa-miR-124-3p
- hsa-miR-451a
- hsa-miR-122-5p
- hsa-miR-7-5p
- hsa-miR-203a-3p
- hsa-miR-17-5p
- hsa-miR-15b-5p
- hsa-miR-1296-5p
- hsa-miR-296-3p
- hsa-miR-23b-3p
- hsa-miR-182-5p
- hsa-miR-877-3p
- hsa-miR-320b
- hsa-miR-331-3p
- hsa-let-7b-5p
- hsa-miR-193b-3p
- hsa-miR-141-3p
- hsa-miR-302c-3p
- hsa-miR-32-5p
- hsa-miR-302b-3p
- hsa-miR-223-3p
- hsa-miR-1-3p
- hsa-miR-183-5p
- hsa-miR-335-5p
- hsa-miR-106a-5p
- hsa-miR-483-5p
- hsa-miR-766-3p
- hsa-miR-340-5p
- hsa-miR-125b-5p
- hsa-miR-98-5p
- hsa-miR-34b-5p
- hsa-miR-185-5p
- hsa-miR-132-3p
- hsa-miR-1260b
- hsa-miR-33a-5p
- hsa-miR-19b-3p
